Organism: Danio rerio
Source: Gene Ontology annotations
Aspect: biological process
Evidence codes: IMP mutant phenotype

Genes annotated directly (7):
- mib1 (MIB E3 ubiquitin protein ligase 1): acts upstream of or within, IMP PMID:17251261
- npas4l (neuronal PAS domain protein 4 like): acts upstream of or within, IMP PMID:9053314
- tll1 (tolloid-like 1): acts upstream of or within, IMP PMID:10375503
- ubiad1 (UbiA prenyltransferase domain containing 1): involved in, IMP PMID:23533172
- meis1b (Meis homeobox 1 b): acts upstream of or within, IMP PMID:18656453
- lclat1 (lysocardiolipin acyltransferase 1): acts upstream of or within, IMP PMID:18388326
- pou3f2b (POU class 3 homeobox 2b): acts upstream of or within, IMP PMID:28323620

Further genes annotated to more specific terms (9):
- amotl2a (angiomotin like 2a)
- amotl2b (angiomotin like 2b)
- eng (endoglin)
- fbn3 (fibrillin 3)
- krit1 (KRIT1 ankyrin repeat containing)
- tjp2a (tight junction protein 2a (zona occludens 2))
- tjp3 (tight junction protein 3)
- tnfrsf19 (tumor necrosis factor receptor superfamily, member 19)
- tnfrsf21 (tumor necrosis factor receptor superfamily, member 21)

GO term: endothelial cell development
The progression of an endothelial cell over time, from its formation to the mature structure.
Identifier: GO:0001885
Parent terms: is a epithelial cell development; part of endothelial cell differentiation
Child terms with annotated genes: endothelial cell morphogenesis (4); endocardial cell development (2); establishment of endothelial barrier (4)
